Gene list: Golgi vesicle transport (GO:0048193)
Species: Caenorhabditis elegans
Database: WormEnrichr library GO Biological Process AutoRIF Predicted zscore
Set type: genes predicted for the term from their co-expression with genes already linked to it

Genes (200):
abts-3, aex-3, apa-2, apt-9, arcp-1, B0198.3, bris-1, bug-1, C03H5.6, C26D10.6, C29H12.6, C34F6.10, cab-1, camt-1, cdh-1, cdka-1, cest-19, cest-26, cfi-1, cha-1, ckr-2, clh-2, cmk-1, cpna-5, ctbp-1,
daf-37, daf-5, dgk-1, dgk-3, dgk-5, DH11.5, dip-2, dkf-2, dmsr-8, dnbp-1, dop-2, dop-5, dop-6, dyn-1, eat-6, egl-10, egl-2, egl-4, egl-8, exc-7, exp-2, F10E7.9, F19C6.3, F28C1.3, F28E10.1,
F32B5.7, F54C9.7, F54G2.1, flp-1, fmil-1, frm-8, frpr-19, gar-2, gbb-1, gbb-2, glb-25, glc-3, gogo-1, gpa-7, gpb-1, gpcp-1, gpr-158, grk-2, H10E21.5, H11E01.3, hda-4, hif-1, ida-1, ilcr-1, jac-1,
jip-1, jnk-1, K05F1.6, kcc-2, kcnl-1, kcnl-3, kin-1, klp-4, kvs-3, lad-2, lev-10, lfi-1, lgc-39, lgc-56, lin-14, lin-59, lst-6, madd-4, magi-1, marc-5, max-1, mca-3, mfsd-6, mgl-3, mig-39,
mpz-1, nca-2, ncx-4, nhl-2, nlp-14, nlr-1, npr-10, npr-16, npr-18, npr-28, nrsn-1, nrx-1, nsf-1, olrn-1, osm-1, pag-3, par-1, pde-1, pde-3, pde-4, pghm-1, plc-1, plx-1, plx-2, prhg-1,
ptl-1, ptp-3, qui-1, rabx-5, rbc-1, rbc-2, rbf-1, rga-9, rgs-6, rhgf-1, rimb-1, rpm-1, seb-3, shw-1, sipa-1, slo-1, sma-9, spc-1, srsy-2, sul-2, syd-1, syg-1, T04C9.1, T28B11.1, T28D6.4,
T28D6.5, tax-6, ten-1, toe-4, tpa-1, trk-1, tub-2, twk-17, twk-2, tyra-3, ubc-17, unc-10, unc-103, unc-104, unc-11, unc-116, unc-13, unc-14, unc-16, unc-18, unc-2, unc-25, unc-26, unc-33, unc-41,
unc-44, unc-51, unc-53, unc-58, unc-7, unc-70, unc-73, unc-79, unc-80, unc-9, vab-1, VM106R.1, vps-50, wdfy-3, Y106G6G.2, Y39G10AR.11, Y43F8C.3, Y50D7A.8, Y54G2A.26, Y64G10A.7, Y73F8A.5, zag-1, zfh-2, zfp-1, zoo-1
